# thymidine phosphorylase activity

Organism: Xenopus tropicalis
Source: Gene Ontology annotations
Aspect: molecular function
Evidence codes: IBA biological aspect of ancestor; IEA electronic annotation

Catalysis of the reaction: thymidine + phosphate = thymine + 2-deoxy-D-ribose 1-phosphate.

Genes annotated directly (1):
- tymp (thymidine phosphorylase): enables, IEA; IBA

Identifier: GO:0009032
Parent terms: is a pyrimidine-nucleoside phosphorylase activity
